Organism: Homo sapiens
Source: CellMarker 2.0
Tissue: Peripheral blood
Condition: normal

Marker genes (3):
- PRF1 (perforin 1): experiment (PMID 34950144)
- GZMB (granzyme B): experiment (PMID 34950144)
- NKG7 (natural killer cell granule protein 7): experiment (PMID 34950144)

Cell type: Cytotoxic CD4+ T2 cell, Peripheral blood
Papers: Dissecting the Landscape of Activated CMV-Stimulated CD4+ T Cells in Humans by Linking Single-Cell RNA-Seq With T-Cell Receptor Sequencing. Frontiers in immunology 2021 (PMID 34950144)
